Organism: Saccharomyces cerevisiae S288C
Source: Gene Ontology annotations
Aspect: biological process
Evidence codes: IMP mutant phenotype

Genes annotated directly (1):
- UPF3 (Upf3p): involved in, IMP PMID:41668711

GO term: negative regulation of autophagosome assembly
Any process that stops, prevents or reduces the frequency, rate or extent of autophagosome assembly.
Identifier: GO:1902902
Synonyms: down regulation of autophagic vacuole assembly; down regulation of autophagosome biosynthesis; down regulation of autophagosome formation; down-regulation of autophagic vacuole assembly; down-regulation of autophagosome biosynthesis; down-regulation of autophagosome formation
Parent terms: is a negative regulation of macroautophagy; is a negative regulation of organelle assembly; is a regulation of autophagosome assembly
Regulates: negatively regulates autophagosome assembly
